# autosomal recessive progressive external ophthalmoplegia with mitochondrial DNA deletions 2

Organism: Homo sapiens
Source: Rat Genome Database disease ontology annotations
Evidence codes: IAGP association of genotype and phenotype

A chronic progressive external ophthalmoplegia characterized by adult onset of progressive external ophthalmoplegia, exercise intolerance, muscle weakness, and signs and symptoms of spinocerebellar ataxia that has material basis in homozygous or compound heterozygous mutation in the RNASEH1 gene on chromosome 2p25.3.

Genes annotated directly (1):
- RNASEH1 (ribonuclease H1): IAGP from ClinVar; IAGP from OMIM; IAGP from ClinVar PMID:25741868; 2 more

Identifier: DOID:0111515
Synonyms: adult-onset chronic progressive external ophthalmoplegia with mitochondrial myopathy; adult-onset CPEO with mitochondrial myopathy; autosomal recessive progressive external ophthalmoplegia 2; PEOB2; RNASEH1-RELATED CONDITION
Parent terms: is a Progressive External Ophthalmoplegia with Mitochondrial DNA Deletions, Autosomal Recessive
